Organism: Danio rerio
Source: Alliance of Genome Resources disease annotations
Evidence codes: IEA electronic annotation

Associated genes (2):
- atp6v0ca (ATPase H+ transporting V0 subunit ca): implicated via orthology, IEA based on ATP6V0C (Hsa), Vha16-3 (Dme)
- atp6v0cb (ATPase H+ transporting V0 subunit cb): implicated via orthology, IEA based on ATP6V0C (Hsa), Vha16-3 (Dme)

Disease: early-onset epilepsy 3
An epilepsy characterized by infantile or childhood onset of various types of seizures with variable global developmental delay and intellectual disability that has material basis in heterozygous mutation in the ATP6V0C gene on chromosome 16p13.3.
Identifier: DOID:0070472
Synonyms: early-onset epilepsy 3 with or without developmental delay; EPEO3
Parent terms: is a autosomal dominant disease; is a early-onset epilepsy
